# cell cortex

Organism: Xenopus tropicalis
Source: Gene Ontology annotations
Aspect: cellular component
Evidence codes: IBA biological aspect of ancestor; IEA electronic annotation; IEP expression pattern; ISS sequence or structural similarity

The region of a cell that lies just beneath the plasma membrane and often, but not always, contains a network of actin filaments and associated proteins.

Genes annotated directly (5):
- frmpd1 (FERM and PDZ domain containing 1): colocalizes with, IBA
- melk (maternal embryonic leucine zipper kinase): located in, ISS
- pard3 (par-3 family cell polarity regulator): located in, IEA | is active in, IBA
- septin2 (septin 2): colocalizes with, ISS | located in, IEA
- trim36 (tripartite motif containing 36): is active in, IEP PMID:23615278

Genes annotated directly: located in, IEA (30):
sptan1, ric8a, septin5, epb41, myo1d, dst, gnai1, traf6, cd302, eps8, cttn, dctn4, dbn1, ilk, elavl3, dbnl, fgf1, fnbp1l, elavl2, fnbp1, elavl4, bfsp1, pxn, cttnbp2, lasp1,
septin4, myh9, ric8b, dctn1, cfl2

Genes annotated directly: located in, ISS; IEA (4):
- elavl1 (ELAV like RNA binding protein 1)
- cfl1 (cofilin 1 (non-muscle))
- tes (testin LIM domain protein)
- c2cd5 (C2 calcium-dependent domain containing 5)

Genes annotated directly: is active in, IBA (24):
actr2 clip1 clip2 clip3 clip4 ect2 ermn fry fryl gpsm1 gpsm2 iqgap1 iqgap2 iqgap3 KIAA1614 LOC100485551 mtrr pard3b pard6b pard6g pfn4 spire1 spire2 tbcb

Further genes annotated to more specific terms (73):
actn1, actn2, actn3, actn4, anln, arpc5, arpc5l, bsn, capza1, capza2, capzb, clasp1, cotl1, erc1, exoc1, exoc2, exoc3, exoc3l1, exoc3l2, exoc3l4, exoc4, exoc5, exoc6, exoc6b, exoc7,
exoc8, gmfb, gmfg, gypc, hcls1, hip1, hip1r, insc, llgl1, llgl2, LOC100494783, LOC101733691, LOC101734770, LOC105948196, LOC116407651, LOC116407760, LOC116407761, LOC116407762, mapre1, mlph, myrip, pclo, phldb1, rims1, rims2,
rims3, rtkn, septin10, septin11, septin12, septin3, septin5.2, septin6, septin7, septin8, septin9, shroom1, shroom2, shroom3, shroom4, sptb, sptbn1, sptbn2, sptbn4, sptbn5, stimate, tnfaip2, vcl

Identifier: GO:0005938
Parent terms: is a cytoplasm; part of cell periphery
Child terms with annotated genes: exocyst (14); septin ring (12); cortical cytoskeleton (41); septin complex (12); cortical endoplasmic reticulum (1); nematocyst (5); cell cortex region (9)
